# sulcus ypsiloniformis

Organism: Danio rerio
Source: Alliance of Genome Resources curated wild-type expression
Aspect: zebrafish anatomy

Anatomical groove which separates the dorsal and medial zones of dorsal telencephalon. From Neuroanatomy of the Zebrafish Brain.

Genes expressed here (1):
- calb2b (calbindin 2b): (Adult, immunohistochemistry) PMID:16320255

Identifier: ZFA:0000589
Parent terms: is a anatomical entity; is a groove; part of dorsal telencephalon
